Organism: Saccharomyces cerevisiae
Source: YeastEnrichr library GO Molecular Function 2018
Set type: genes annotated to a Gene Ontology molecular function

Genes (12):
OSH6 LAM1 LAM5 RCH1 KES1 OSH2 HES1 SWH1 OSH7 AUS1 OSH3 LAM6

Gene set: sterol transporter activity (GO:0015248)
